Organism: Canis lupus familiaris
Source: Gene Ontology annotations
Aspect: molecular function
Evidence codes: IBA biological aspect of ancestor; IEA electronic annotation

Genes annotated directly (3):
- KLRD1 (killer cell lectin like receptor D1): enables, IEA
- TAPBP (TAP binding protein): enables, IBA
- TAPBPL (TAP binding protein like): enables, IBA; IEA

GO term: MHC class I protein complex binding
Binding to a class I major histocompatibility complex.
Identifier: GO:0023024
Parent terms: is a MHC protein complex binding
